# inositol tetrakisphosphate 3-kinase activity (GO:0000824)

Organism: Homo sapiens
Source: miEAA, GO Annotations indirect mature

microRNAs (57):
- hsa-miR-3666
- hsa-miR-130a-3p
- hsa-miR-548aq-5p
- hsa-miR-203a-3p
- hsa-miR-559
- hsa-miR-301b-3p
- hsa-miR-548bb-5p
- hsa-miR-548i
- hsa-miR-548w
- hsa-miR-548ap-5p
- hsa-miR-519a-3p
- hsa-miR-301a-3p
- hsa-miR-548ay-5p
- hsa-miR-548ak
- hsa-miR-3606-5p
- hsa-miR-548y
- hsa-miR-548am-5p
- hsa-miR-583
- hsa-miR-4295
- hsa-miR-20b-3p
- hsa-miR-5680
- hsa-miR-548n
- hsa-miR-8067
- hsa-miR-6859-5p
- hsa-miR-130b-3p
- hsa-miR-548ar-5p
- hsa-miR-519c-3p
- hsa-miR-3125
- hsa-miR-519b-3p
- hsa-miR-1276
- hsa-miR-548au-5p
- hsa-miR-548g-3p
- hsa-miR-548h-5p
- hsa-miR-1183
- hsa-miR-6124
- hsa-miR-921
- hsa-miR-454-3p
- hsa-miR-548a-5p
- hsa-miR-4790-3p
- hsa-miR-548ab
- hsa-miR-548ae-5p
- hsa-miR-548d-5p
- hsa-miR-6073
- hsa-miR-548b-5p
- hsa-miR-548as-5p
- hsa-miR-335-5p
- hsa-miR-1257
- hsa-miR-4280
- hsa-miR-548c-5p
- hsa-miR-142-3p
- hsa-miR-6508-5p
- hsa-miR-548o-5p
- hsa-miR-548j-5p
- hsa-miR-548ad-5p
- hsa-miR-4311
- hsa-miR-339-5p
- hsa-miR-3916
